Organism: Homo sapiens
Source: RegNetwork

Targets (8):
CDKN1A, EGFR, FGFR1, ITGAD, PTGS1, SERPINE1, SP1, STMN1

Regulator: KLF10 (KLF transcription factor 10)
